Organism: Homo sapiens
Source: Rat Genome Database disease ontology annotations
Evidence codes: EXP inferred from experiment; IAGP association of genotype and phenotype; IDA direct assay; IEP expression pattern; ISO sequence orthology; ISS sequence or structural similarity

Genes annotated directly (6):
- CDC73 (cell division cycle 73): IAGP from ClinVar PMID:25741868
- FGF2 (fibroblast growth factor 2): IEP PMID:8098714
- MEN1 (menin 1): EXP from CTD PMID:19847644; IAGP from ClinVar; IAGP from OMIM; 103 more | disease progression, ISO PMID:19620250
- PLCG1 (phospholipase C gamma 1): IAGP from ClinVar PMID:25741868
- RET (ret proto-oncogene): IAGP from ClinVar PMID:10522989
- STK11 (serine/threonine kinase 11): IAGP from ClinVar PMID:25741868

Shown not to apply (1):
- MEN1 : no association, ISO PMID:12036912

Disease: multiple endocrine neoplasia type 1
A multiple endocrine neoplasia that has material basis in a mutation in the MEN1 tumor suppressor gene and is characterized by over active endocrine glands frequently involving tumors of the parathyroid glands, the pituitary gland, and the pancreas.
Identifier: DOID:10017
Synonyms: MEA 1; MEA I; MEN 1; MEN1; MEN1-RELATED CONDITION; MEN I
Parent terms: is a autosomal dominant disease; is a multiple endocrine neoplasia
